Organism: Homo sapiens
Source: Enrichr library Rummagene transcription factors
Set type: gene sets mined from supplementary tables of open-access papers
Resource: https://rummagene.com/

Genes (9):
ZBTB4, YWHAE, TXN2, TMED1, TOM1, TIMM13, TRPS1, ZNF335, VPS52

Set: PMC3985622-supp Gkt1394 nar-02019-m-2013-File009.pdf-0-TCF4 TCF4
Study: PMC3985622
